Transcription factor: TET1 (tet methylcytosine dioxygenase 1)
Species: Homo sapiens
Database: ChEA3 tissue library, hematopoietic
Content: genes co-expressed with the factor in samples of this tissue

Co-expressed genes (300):
TRIM64, AC126544.4, DUX4L13, TRIM64B, TRIM62, MRPS21P6, MTHFD2P7, RP1-172N19.4, RABGGTA, GS1-388B5.4, RP11-23F23.3, RP11-356M20.2, KRCC1, IDH1, RP11-483K5.2, CEP57L1P1, AP000343.1, RPSAP66, PARP4P1, DBNDD2, RP4-595K12.1, AC015688.3, RP11-405P11.1, HNRNPKP2, AC019084.7,
RIOX2, BOLA1, SLC30A6, RAB3A, ANKRD27, OR7E128P, RPS27AP2, IL13, CDK2AP2, FRMPD2, TGIF2P1, PIK3CA, RP11-34E5.4, TFG, AC005019.2, MSNP1, MTCYBP27, RPL29P30, GRPEL2, MED15P5, FAM86KP, CYP2T3P, AC009362.2, HMGB1P29, PRKAR1A,
RANP6, SGTA, TAF5, SORD, RPL12P39, FKBP1B, RP11-344P13.3, YARS1, MTCO1P7, HMGB1P26, PRPF38AP2, RP11-14J7.7, MEAK7, WASHC2A, TRDMT1, HNRNPA1P20, AL133244.1, MT1DP, CTB-180A7.8, RPL7P20, CHTOP, MAU2, NIFKP7, RPL7AP8, TLK2P1,
ZNF562, RP11-312P21.2, RP11-592P9.3, AC008155.1, RP11-241F15.7, AC004692.5, TRBV10-2, RP11-147K6.2, RP11-78F17.3, KCNIP3, AADACL2, PSTPIP2, SHB, RPS8P10, HAL, UQCRB, NDUFB10P1, PI4K2B, RPS15AP17, ACTR6, KCTD9P1, RPL36AP43, CTD-2616J11.11, CTD-2017D15.1, MYL11,
RP11-983G14.3, RP11-1099M24.8, RPSAP11, RP5-827C21.1, HNRNPA1P63, RPL12P12, NUDT5, RP11-359P18.7, RPSAP15, RPS27P23, TRAPPC6A, SNRPGP7, BOD1, RP3-522J7.5, NRBP2, NTN1, GIPC1, PSMD10P3, RRP8, CASP7, AP000349.1, AP000349.2, EDEM2, SORD2P, MYB,
RP11-824M15.3, HNRNPA3P3, RAC1P7, POGLUT2P1, MTHFD2, SIX5, BFAR, CINP, CTD-2182N23.1, XXBAC-B562F10.12, LRRC8C, RP11-288G3.4, PRR15L, C9orf152, VKORC1L1, RP11-864G5.1, MTCO1P9, WFIKKN2, FTLP13, RGS7, GLYATL1P2, CPHL1P, YIPF6, PCDHB14, TPT1P9,
DPH3, REC8, RPS12P23, OIP5, SUZ12P1, CCDC120, MMP11, STXBP4, SNRNP200, MAL, CTCF, DEPTOR, KRT19P6, HPRT1P1, RP11-452N17.1, RP5-905H7.4, ROBO3, OR4F6, HPF1, AC004022.8, OR10B1P, MTCO2P2, RP11-633G11.1, CTC-463N11.1, AC037482.2,
NATP, RP11-361A23.1, RP4-810F7.1, MBLAC2, CICP19, MST1L, RP11-1174L13.2, RP11-565H13.3, OR51C4P, ZNF322, KPNA5, FTMT, PKIB, CTD-2090I13.3, BACE2, MINPP1, DYNLRB2, DNAJC21, RPSAP8, RP1-272E8.2, OR10J2P, IGSF10, EIF4EBP2, RARS1, SPATA31D3,
FTH1P10, PHF21A, ACOX2, CTD-2651C21.3, OR7E110P, RP11-1060J15.5, CX3CR1, RPL7AP34, GMCL2, DFFA, SNX18P3, TMIGD2, GRIN2B, RP6-218J18.2, MTRNR2L8, MYL12BP3, CLIC1P1, PLPP6, PIK3R6, MRPS31, SRP19, RRM1, MTATP6P9, PSPC1, RP4-809F4.1,
ANKRD55, RP11-307E17.11, SLC35G1, UBA52P6, SALL1, TMEM183A, SEPTIN8, RP11-134K1.2, DNAJB8, RP11-403I13.4, LRRN1, MTRNR2L12, NBPF21P, TCAF1, C20orf96, NES, DIO3, RP11-130L8.3, RP11-476C8.2, RPL37P3, CA11, OR7E101P, RP11-529H20.3, GXYLT2, YBX1P9,
RP11-281P11.1, RPL26P19, NIPSNAP3A, RPL31P49, ATG2B, NKX1-2, TIMMDC1, FAM8A1, RBM22P12, RHOBTB3, RPL29P19, GLE1, FBN2, SLC12A4, RP11-347C12.12, GVQW1, PTGES3P2, NDUFC2-KCTD14, RBISP2, ARL15, STK24, RP3-323K23.3, EVX1, DAPK1, HSCB,
CCDC34, PPP1R1A, USP17L14P, TRDN, ZNF627, TRANK1, RP11-255H23.2, SLCO2A1, SPRY4, RP11-465B22.3, RP11-10A14.8, KRT16P2, RPS12P26, CNTNAP2, OR5H5P, IRS4, AIMP1P2, MYL7, CTBP2P5, PGRMC1, RP11-796G6.1, STAU1, ZIC3, KRT16P1, SOX17
